Set: ASIP
Species: Homo sapiens
Database: Harmonizome dataset Guide to Pharmacology Protein Ligands of Receptors
Description: agouti signaling protein. In mice, the agouti gene encodes a paracrine signaling molecule that causes hair follicle melanocytes to synthesize pheomelanin, a yellow pigment, instead of the black or brown pigment, eumelanin. Pleiotropic effects of constitutive expression of the mouse gene include adult-onset obesity, increased tumor susceptibility, and premature infertility. This gene is highly similar to the mouse gene and encodes a secreted protein that may (1) affect the quality of hair pigmentation, (2) act as a pharmacological antagonist of alpha-melanocyte-stimulating hormone, (3) play a role in neuroendocrine aspects of melanocortin action, and (4) have a functional role in regulating lipid metabolism in adipocytes. [provided by RefSeq, Jul 2008] (NCBI Entrez Gene Database, 434)
Link: http://www.guidetopharmacology.org/GRAC/LigandDisplayForward?ligandId=434
Set type: ligand (protein)
Association: receptor-ligand (protein) associations by expert curation
Measurement: association by literature curation

Genes (4):
- MC4R (melanocortin 4 receptor)
- MC3R (melanocortin 3 receptor)
- MC5R (melanocortin 5 receptor)
- MC1R (melanocortin 1 receptor)
